MP0003632 abnormal nervous system
Mus musculus, Enrichr library MGI Mammalian Phenotype Level 3

Set type: genes associated with a phenotype

Genes (1854):
12AEX, 31BEX, 7A6EX, 97C2, Aadat, Aars1, Abca1, Abca2, Abca4, Abcb1a, Dcc, Abcd1, Abcd2, Abi2, Abl1, Abl2, Acan, Ache, Ccr10, Acp2, Acsm4, Actg1, Actl6b, Acvr1b, Acvr2a,
Adam10, Adam22, Adamts20, Adarb1, Adcy1, Adcy3, Adgra2, Adgrg1, Adgrv1, Adipor2, Adnp, Afdn, Aff1, Afg3l2, Aga, Ago2, Agrn, Agtpbp1, Agtr1a, Agtr2, Ahi1, Aifm1, Aipl1, Aire, Akap17b,
Akt1, Akt2, Akt3, Aktip, Alcam, Aldh1a2, Aldh5a1, Alkbh1, Alpl, Als2, Alx1, Ambra1, Amn, Amot, Ank2, Ank3, Ankrd17, Ap3b1, Ap3d1, Ap3m2, Ap4b1, Apaf1, Apbb1, Apc, Hap1,
Aph1a, Aplp2, Apob, Apoe, App, Arcn1, Por, Arhgap32, Arhgap35, Arhgap5, Arhgef9, Arid3b, Arl13b, Arl3, Arl6, Arnt, Arnt2, Arsa, Artn, Arx, Ascl1, Asic2, Asic3, Aspa, Aspm,
Ass1, Astn1, Atcay, Ate1, Atf2, Atg5, Atg7, Atm, Atmin, Atoh1, Atoh7, Atox1, Atp1a2, Atp1a3, Atp1b2, Atp2b2, Atp2c1, Atp7a, Atp7b, Atp8a2, Atp8b1, Atrn, Atrx, Atxn1, Atxn7,
Avil, Avp, awg, Axd, Axin1, Axl, Azdm1, B3gnt2, B4galnt1, B4galt1, B4galt2, Bace1, Bad, Bag6, Bak1, BALN3, Bard1, Barhl1, Barhl2, Basp1, Bax, Bbc3, Bbs1, Bbs2, Bbs4,
Bcan, Bcar3, Bckdk, Bcl10, Bcl2l1, Bcl2l11, Bcl2l2, Bcor, Bdnf, Bhlhe22, Bhlhe23, Bid, Blacv1, Bld, Bmi1, Bmp2, Bmp4, Bmp7, Bmper, Bmpr1a, Bmpr1b, Boc, BPCK, BRABQ1, BRABQ2,
BRABQ3, Braf, Brca1, Brca2, Brd2, BRNWQ, Brsk1, Brwq1, Brwt3, Brwt4, Bsc1, Bsnd, Bulb1, Bulb2, Bulb3, Bulb4, BY367451, C1qa, C2cd3, Cabp4, Cacna1a, Hpca, Cacna1d, Cacna1f, Cacna1s, Cacna2d2,
Cacnb2, Cacnb3, Cacnb4, Cacng2, Cacng8, Cadm1, Cadps2, Calb1, Calca, Calr, Camk1g, Camk2a, Camk4, Canx, Caprin1, Card10, Casp2, Casp3, Casp8, Casp9, Cav1, CBLL, Cbln1, Cbm1, Cbm2,
Cbm3, Cbm4, Cbm5, Ccdc160, Ccdc85c, Cckar, Ccl2, Ccm2, Ccnd1, Ccnd2, Ccnf, Ccr2, Ccr6, Ccrs1, Ccrs2, CCRS3, CCRS4, Cd200, Cd247, Cd40lg, Cd80, Cd81, Cd86, Cdc42, Cdc73,
Cdh23, Cdk4, Cdk5r1, Cdk5rap2, Cdkn1a, Cdkn1b, Cdkn1c, Cdkn2a, Cdkn2c, Cdkn2d, Cdon, Cecr2, Celsr1, Celsr2, Celsr3, Cend1, Cenpa, Cep290, Cer1, Cers2, Cfl1, Cga, Chat, Chd7, Chl1,
Chmp5, Chn1, Chn2, Chrd, Chrm1, Chrna1, Chrna10, Chrna4, Chrna6, Chrna7, Chrna9, Chrnb1, Chrnb2, Chrne, Chrng, Chuk, Cisd2, Cited2, Ckb, ckr, Clcn2, Clcn3, Clcn6, Clcn7, Cldn11,
Cldn14, Cldn19, Cldn9, Clec1b, Clic5, Clip2, Cln3, Cln5, Cln6, Cln8, Clock, Clrn1, Clu, Cmah, Cnbp, Cnga2, Cnga3, Cngb1, Cngb3, Cnr1, Cntfr, Cntn1, Cntn2, Cntn4, Cntn6,
Cntnap1, Cobl, cod, Col10a1, Col13a1, Col2a1, Col4a1, Col4a2, Colq, Commd1, Coq7, Cp, Cpfd1, Cpfd2, Cpfd3, Cpfd4, Cpfd5, CPFL7, Cplx3, Crb1, Creb1, Crebbp, CRF26, cri, Cripto,
Crk, Crkl, Crlf1, Crmp1, crn, Crocc, CRSL, CRTS, Crx, Cry1, Cryab, Crybb2, Csf1, Csnk2a1, Csnk2b, Cspg4, Cst3, Cstb, Ctbp1, Ctbp2, Ctf1, Cthrc1, Ctnna1, Ctnna2, Ctnnb1,
Ctnnbip1, Ctnnd1, Ctsb, Ctsd, Ctsf, Cux1, Cux2, Cx3cr1, Cxcl12, Cxcr2, Cxcr4, Cyfip1, Cyp11b1, Cyp26a1, Cyp2g1, Cys1, Dab1, Dact1, Dag1, Dagla, Daxx, Dbf, Dbh, Dbp, Dbx1,
Dclk1, Dclk2, Dctn1, Dcx, Ddb1, Ddit3, Ddr2, Deaf1, DEAR1, Dedd, DFB, Dffa, Dgcr8, Dgkb, Dhcr7, Dhh, Dicer1, Disc1, Disp1, Dkk1, Dlc1, DLEON, Dlg1, Dlg2, Dlg3,
Dlg4, Dlg5, Dlgap3, Dll1, Dll3, Dlst, Dlx1, Dlx2, Dlx5, Dlx6, Dlx6os1, Dmd, Dnah5, Dnai1, Dnajc3, Dnajc5, Dnajc6, Dner, Dnm1l, Dnmt1, Dnmt3a, Dnmt3b, Dnmt3l, Dock3, Dok7,
Dph1, Dph3, Dpysl4, Draxin, Drd1, Drd2, Drgx, Dscam, Dscaml1, Dst, Dtna, Duox2, Dvl1, Dvl2, Dvl3, DWT, Dync1h1, Dync2h1, Dync2li1, Dyrk1a, E2f1, E2f2, E2f3, E2f5, Rho,
Eae15, Eae16, Eae21, Eae22, Eae23, Eae25, Ebf1, Ebf2, Ece1, Ecel1, Edaradd, Edn3, Ednra, Ednrb, Eef1a2, Efhc1, Efna2, Efna3, Efna5, Efnb1, Efnb2, Efnb3, Egflam, Egfr, Egln3,
Egr1, Egr2, Egr3, Ehmt1, Ehmt2, Eif2ak3, Elavl4, Eloa, Elovl4, Elp1, Emx1, Emx2, En2, Enah, Eno2, Enpp2, Eomes, Ep300, Ep400, Epb41l1, Epb41l5, Epcam, Epha2, Epha4, Epha5,
Epha7, Epha8, Ephb1, Ephb2, Ephb3, Epm2a, Epn1, Epor, Erbb2, Erbb3, Erbb4, Erbin, Ercc2, Ercc6, Ercc8, Espl1, Espn, Esr1, Esr2, Erf, Etv1, Etv4, Etv5, Evx1, Evx2,
EXCPH, Exen1, exma, Ext1, Eya1, Ezh2, F10EX, F11EX, F2r, F2rl1, Fa2h, Fabp7, Far, Fat1, Fat4, Fbln1, FBRWT1, FBRWT2, Fbxl5, Fbxo2, Fbxo45, Fbxw7, Fbxw8, Fdft1, Fen1,
Ferd3l, Fes, Fev, Fezf1, Fezf2, Fgf10, Fgf17, Fgf2, Fgf22, Fgf3, Fgf7, Fgf8, Fgfr1, Fgfr2, Fgfr3, Fgfrl1, Fig4, Fign, Fjx1, Fkbp1a, Fkbp8, Fkrp, Fli1, Flna, Flnb,
Flrt3, Fmr1, Folh1, Folr1, Fos, Foxa2, Foxb1, Foxc1, Foxc2, Foxd1, Foxd3, Foxg1, Foxh1, Foxi1, Foxj1, Foxn4, Foxp2, Foxq1, Frem1, Frem2, Frs2, Fscn2, Fshr, FSQ, Fst,
Furin, Fus, Fuz, Fxn, Fyn, Fzd1, Fzd2, Fzd3, Fzd4, Fzd5, Fzd9, Fzr1, G2E, G6pdx, Gabbr1, Gabpa, Gabra5, Gabrb2, Gabrb3, Gabrg2, Gad1, Gadd45a, Gal3st1, Galc, Galr2,
Gan, Gap43, Gars1, Gas1, Gata2, Gata3, Gata4, Gatad2a, Gba1, Gbrln, Gbx2, Gdf1, Gdf11, Gdf15, Gdf6, Gdf7, Gdi1, Gdnf, Gfap, Gfi1, Gfra1, Gfra2, Gfra3, Ghr, Ghrhr,
Gigyf2, Git1, Gja1, Gja10, Gjb1, Gjb2, Gjb6, Gjc1, Gjc2, Glb1, Gldn, Gli1, Gli2, Gli3, Glra1, Glrb, Glul, Cycs, Gm2a, Gmfb, Gna11, Gnaq, Gnas, Gnat1, Gnat2,
Gnaz, Gnb1, Gnb5, Gngt1, Gnpat, Gnptab, Golga1, GPG1, GPG2, GPG3, GPG4, GPG5, Gphn, Gpnmb, Gpr143, Gpr161, Gpr17, Gpr37, Gpr6, Gpr85, Gpsm2, Gpx1, Gpx4, Grb2, Grhl2,
Grhl3, Gria1, Gria2, Grid1, Grid2, Grik4, Grin1, Grin2b, Grin2c, Grin3a, Grip1, Grk1, Grxcr1, Gsdme, Gsx1, Gsx2, Gtf2ird1, Gucy2d, Gucy2e, Gulo, H1f2, Hand1, Hand2, Hapln2, Hax1,
Hbb, Hbegf, Hcn1, Hdac2, Hdac4, Hdac8, Hdc, Hectd1, Helt, Herc1, Hes1, Hes5, Hesx1, Hexa, Hexb, Hey1, Heyl, Hgs, Hhat, Hhex, Hhip, Hic1, Hif1a, Hipk1, Hipk2,
Hipp1, Hipp2, Hipp3, Hira, HLB549, Hld, Hlx, Hmbs, Hmga2, Hmx1, Hmx2, Hmx3, Hoxa1, Hoxa10, Hoxa2, Hoxa3, Hoxb1, Hoxb13, Hoxb2, Hoxb3, Hoxb5, Hoxb6, Hoxb8, Hoxc10, Hoxd10,
Hoxd11, Hoxd12, Hoxd13, Hoxd3, Hpn, Hprt1, Hrk, Hs2st1, Hsd11b1, Hsd17b2, Hsd17b7, Hsf1, Hsf2, Hspa4, Hspb2, Hspg2, Htr3a, Htra2, Htt, hug, Hus1, Huwe1, hy1, hy2, HYDCS1,
Hydin, Hyou1, Icmt, Id4, Ide, Ids, Idua, Ift122, Ift172, Ift57, Ift88, Igf1r, Igf2r, Igh-J, Ighmbp2, Ihh, Il17rd, Il18, Il1b, Il1rapl1, Il4ra, Il6, Il6st, INAD, Inka1,
Inpp4a, Inpp5e, Ins2, Intu, Ipmk, Ireb2, Irs2, Irx5, Isl1, Isl2, Islr2, Itga3, Itga5, Itga6, Itga8, Itgb1, Itgb4, Itgb8, Itpk1, Itpr1, Jag1, Jag2, Jarid2, Jmjd6, Jun,
Kalrn, Kat14, Kat2a, Kat6a, Kat6b, Kcna1, Kcna5, Kcnd2, Kcne1, Kcnj10, Cirsr, Kcnj6, Kcnk5, Kcnma1, Kcnn2, Kcnq1, Kcnq3, Kcnq4, Kdm1a, Kdm6a, Kidins220, Kif1a, Kif1b, Kif20b, Kif26a,
Kif2a, Kif3a, Kif3b, Kif5a, Kif5c, Kif7, Kifap3, Kiss1r, Kit, Kitl, Klc1, Klf7, Klhl1, Klk8, Kmt2a, Kmt2b, Kras, Krt19, Ky, L11JUS39, L11JUS50, L11JUS9, L1cam, L4JUS2, L4JUS30,
Lama1, Lama2, Lama4, Lama5, Lamb2, Lamc1, Lamp1, Large1, Lasp1, Lats1, Lats2, Lbr, Lbx1, Lbx2, Nrl, Ldb1, Ldlr, Lef1, Lefty2, Lepr, Lfng, Lgals1, Lgi4, Lgr4, Lhfpl5,
Lhx1, Lhx2, Lhx3, Lhx4, Lhx5, Lhx6, Lhx8, Lias, Lifr, Lig4, Limk1, Lipa, Tbx1, Llgl1, Lmna, Lmnb2, Lmo2, Lmo4, Lmo7, Lmx1a, Lmx1b, Loxhd1, Lpar1, Lpcat1, Lpin1,
Lrat, Lrp2, Lrp4, Lrp5, Lrp6, Lrp8, Lrpap1, Lrrk2, Ltbp1, Ltn1, Luzp1, Lynx1, Lyst, M154ASP, M1SAPC, M251ASP, M2SAPC, M3140DDG, M357ASP, M412ASP, M4SAPC, M574DDG, M5SAPC, M6SAPC, M7SAPC,
Macf1, Madd, Mafb, Mafg, Maged1, Magi2, Magoh, Mal, Man2b1, Manba, Maoa, Map1b, Map2, Map2k4, Map3k12, Map3k4, Map3k7, Map6, Mapk10, Mapk7, Mapk8ip1, Mapk8ip2, Mapk8ip3, Ebf3, Mapt,
Marchf7, Marcksl1, Mark2, Mastl, Mbd1, Mcf2, Mcm2, Mcoln1, Mcoln3, Mdfi, Mdk, Mdm2, Mdm4, mea, Mecom, Mecp2, Med1, Med12, Med24, Med31, Megf8, Meis1, Men1, Meox1, Meox2,
Mertk, Mesp1, Mesp2, Met, Mfn1, Mfn2, Mfrp, Mgrn1, Mib1, Mib2, Mid1, Mir132, Mir206, Mir212, Mir96, Mitf, Mixl1, Mkks, Mks1, Mlst8, Mmp12, Mmp14, Mmp24, Mmp3, Mmp9,
Mmut, Mnx1, Mog, Mgat1, Motr1, Pfn2, Mpp4, Mptp1, Mpv17, Mpz, Mrgprd, Mrtfa, Mrtfb, Msgn1, Msi1, Msr1, Msx1, Msx2, Mt3, Psap, Mtf2, Mthfr, Mtmr2, Mtor, Mttp,
Musk, Mycbp2, Mycn, Myh10, Myh9, Myl1, Myo15a, Myo3a, Myo6, Myo7a, Myrf, Nab1, Naglu, Napa, Nav2, Nbea, Nbn, Ncam1, Ncam2, Ncdn, Nck1, Nckap1, Nckipsd, Ncoa1, Ncoa6,
Ncor1, Ncor2, Ncstn, Nde1, Ndel1, Ndn, Ndp, Ndst1, Ndufs4, Nedd4, Nefh, Nefl, Nefm, Nek1, Neo1, Neu1, Neurod1, Neurod2, Neurod4, Neurog1, Neurog2, Nf1, Nfasc, Nfatc2, Nfatc3,
Nfe2l2, Nfia, Nfib, Nfix, Nfkb1, Ngef, Ngfr, Nherf1, Nhlh1, Nhlh2, Nipbl, Nkx2-1, Nkx2-2, Nkx2-9, Nkx3-2, Nkx6-1, Nkx6-2, Nlgn1, Nlgn3, Nlgn4l, Nme1, NMF118, NMF418, NMF63, NMF67,
Nnc1, Nodal, Nog, Nos1, Nos2, Nos3, Notch1, Notch3, Noto, Nova1, Npas3, Npas4, Npc1, Npc2, Nphp3, Npm1, Cnp, Nppc, Npr2, Nptx1, Nptx2, Nptxr, Npy1r, Npy2r, Nr1d1, Nr1h2,
Nr1h3, Nr2e1, Nr2e3, Nr2f1, Nr3c2, Nr4a2, Nr4a3, Nr5a1, Nr6a1, Nrcam, Nrg1, Nrp1, Nrp2, Nrtn, Nrxn1, Nsdhl, Ntf3, Ntf5, Ntn1, Ntrk1, Ntrk2, Ntrk3, Nuak2, Numb, Nup133,
Nup50, NUR18, Nxf1, Oat, Ocln, ODZ3, Ofd1, oh, Olig1, Olig2, Olig3, Omp, Opa1, Ophn1, Opn4, Or10a2, Or10a4, Or10a5, Or2b4, Or4e5, Or51e2, Or55b10, Or8a1, Or8a1b, Osm,
Otc, Otof, Otop1, Otp, Otulin, Otx1, Otx2, Ovol2, Oxtr, P23-ST1, P2ry2, Pafah1b1, Pak4, Pak6, Palld, Pank2, Pard3, Parp10, Pax1, Pax2, Pax3, Pax5, Pax6, Pax8, Pcdh10,
Pcdh15, PCDHA, PCDHG, Pclo, Pcmt1, Pcnt, Pcsk5, Pcsk6, Pdcd1, Pde11a, Pde6a, Pde6b, Pde6c, Pde6g, Pdgfa, Pdgfb, Pdgfc, Pdgfra, Pdha1, Pdk1, Pdpk1, Pds5a, Pds5b, Pdyn, Pea15a,
Peg3, Pemt, Pex11b, Pex13, Pex2, Pex5, Pex7, Pfdn1, Pfdn5, Pgap1, Phactr4, Phex, Phgdh, Phox2a, Phox2b, Phyh, Pi4k2a, Piga, Pik3ca, Pink1, Pip5k1c, Pirb, Pitpna, Pitx1, Pitx2,
Pitx3, PIZA, Pkhd1, Pla2g6, Plaur, Plcb1, Plcb4, Plec, Plk4, Plod3, Plp1, Plpp3, Plppr4, Plxna1, Plxna2, Plxna3, Plxna4, Plxnb2, Plxnc1, Plxnd1, pma, Pnpla6, Podxl, Pofut1, Poglut1,
pogo, Polb, Polg, Poll, Pomgnt1, Pou1f1, Pou2f1, Pou3f1, Pou3f2, Pou3f3, Pou4f1, Pou4f2, Pou4f3, Ppard, Ppargc1a, Ppp1r9b, Ppp3ca, Ppt1, Ppt2, Prdm16, Prex1, Prex2, Prkab1, Prkaca, Prkci,
Prkcq, Pkd1, Prkn, Rax, Prl, Prnp, Prok2, Prokr2, Prom1, Prop1, Prox1, Prph2, Prph, Prrx1, Prss12, Prx, Psen1, Psmc1, Psmg1, Ptch1, Pten, Ptf1a, Pthlh, Ptk2, Ptk7, Ptpn11,
Ptpn12, Ptpn13, Ptpn9, Ptpra, Ptprc, Ptprd, Ptprf, Ptprq, Ptprs, Ptprz1, Pura, Pvalb, Pmp22, Pygo1, Pygo2, Qki, Rab23, Rab27a, Rad17, Rad51d, Rad54l2, Rad9b, Raf1, Rag1, Rapgef1,
Rapgef2, Rapsn, Rara, Rarb, RAZ, Rb1, Rbl1, Rbl2, Rbp1, Rbp3, Rbpj, Rdh10, Rdh12, Rdx, Reck, Reg2, Rela, Reln, Ren1, Rere, Rest, Ret, Rev3l, Rfx4, RGCS1,
Rgma, Rgs2, RGSC396, Rims1, Rlbp1, Rnf111, Rnf2, Sag, Rnu2-10, Robo1, Robo2, Robo3, Ror2, Rora, Rorb, Rp1l1, Rpe65, Rpgrip1l, Rpl24, Rpl38, Rps7, Rrm2b, Rrn3, Rs1, Rtel1, Rtn4,
Rtn4r, Rttn, Runx3, Rxra, Rxrg, Rybp, S1pr1, S1pr2, Sall1, Sall2, Sall3, Sall4, Saxo6, Sbf2, SBSE, Scarb2, Scg5, Scn1a, Scn1b, Scn2a, Scn8a, Scrib, Scube1, Scyl1, Sec24b,
Sema3a, Sema3b, Sema3e, Sema3f, Sema4a, Sema6a, Sema6b, Sema7a, Serp1, Serpine2, Serpinf1, Serpinh1, Setd2, Sez6, Sfrp1, Sfrp2, Spp1, Sh2d3c, Sh3tc2, Shank1, Shb, Shc1, Shc2, Shh, Shisa2,
Shroom3, Sicd1, Sig, Sil1, Sim1, SIMS, SIP1, Sirt1, Six1, Six3, Six6, SKA14, Ski, SKP, Slc11a2, Slc12a2, Slc12a5, Slc12a6, Slc12a7, Slc17a5, Slc17a6, Slc17a7, Slc17a8, Slc18a2, Slc18a3,
Slc19a2, Slc1a1, Slc1a2, Slc1a3, Slc25a12, Slc25a19, Slc26a4, Slc26a5, Slc2a1, Slc2a8, Slc30a3, Slc31a1, Slc39a4, Slc40a1, Slc4a10, Slc4a3, Slc4a7, Slc5a3, Slc5a7, Slc6a15, Slc6a3, Slc6a4, Slc6a6, Slc9a1, Slit1,
Slitrk5, Slitrk6, SLS, Smad1, Smad2, Smad4, Smad5, Smad9, Smarca4, Smarcc1, Smn1, Smo, Smpd1, Smpd3, Smurf1, Snap25, Snca, Sncg, Snord116, Snph, Snta1, Snx1, Snx13, Snx2, Socs7,
Sod1, Sod2, Sorcs1, Sorl1, Sort1, Sos1, Sostdc1, Sox10, Sox11, Sox2, Sox3, Sox4, Sox9, Sp4, Spag6, Sparcl1, Spast, Spen, Spg7, Sphk1, Spi1, Spry2, Spta1, Sptb, Sptbn1,
Sptbn2, Sptbn4, Srd5a3, Add1, Srrm4, Srsf1, Ss18l1, Ssbp3, Sstr1, Sstr2, St13, St8sia2, Stambp, Stat3, Stau1, Steep1, Stil, Stk11, Stk3, Stk36, Stmn1, Stnn, Strap, Strbp, Strc,
Stub1, Stx1a, STXBP3A, Sufu, Sulf1, Sulf2, Sumf1, Supt20, Suz12, Syn1, Syn2, Syn3, Syne1, Syngap1, Synpo, Sytl4, SZT1, Tal2, Tanc1, Tauph, Tbata, Tbc1d32, Tbce, Tbr1, Tbx10,
Tbx18, Tbx19, Tbx6, Tbxas1, Tcf12, Tcf4, Tcf7l1, Tcf7l2, Tcof1, Tcrb, Tctn1, Tdp1, Tead1, Tead2, Tek, Tenm4, Terc, Tfam, Tfap2a, Tfap2e, Tfb1m, Tfdp1, Tfrc, Tgfb1, Tgfb2,
Tgfbr1, Tgif1, Thra, Thrb, tip, Tk2, Tkt, Tle5, Tlr4, Tlx1, Tlx2, Tlx3, Tmc1, Tmed2, Tmem176b, TMGC24, TMGC27, TMGC32, TMGC4, TMGC42, TMGC5, TMGC6, Tmie, TMRB1, Tnfrsf1a,
Tnfrsf1b, Tnr, Tom1l2, Tomt, Top2b, Tor1a, Tpbg, Tph2, Tpp1, Tpst2, Traf4, Trak1, Trh, Trim2, Trim32, Trim71, Trio, Trp53bp2, Trp73, Trpc2, Trpc3, Trpm6, Trpv1, Tsc1, Tsc2,
Tshr, Tsku, Ttc21b, Ttl, Ttpa, Tuba1a, Tubb3, Tulp1, Tulp3, Twist1, Twsg1, Txn2, Txnrd1, Tymp, Tyrobp, Ubb, Ube3a, Ube4b, Ubr1, Ubr5, Uchl1, Uchl3, Uchl5, Ucn, Ucp2,
Ugt8a, Uhrf1, Unc13a, Unc5a, Unc5b, Unc5c, Uncx, Ush1c, Ush1g, Ush2a, Usp14, Usp18, Usp9x, Utp14b, Utrn, Vac14, Vangl1, Vangl2, Vav2, Vax1, Vax2, Vcan, Vcl, Vcp, Vegfa,
Vent1, Vent2, Vim, Vldlr, Vmbic3, Vmn1r49, Vmn2r81, VNHV1, Vpantd, Vps13a, Vps54, Vsx1, Vsx2, Wasf1, Wasf2, Wasl, Whrn, Whto, Wld, Wnk1, Wnt1, Wnt3a, Wnt4, Wnt5a, wrmod1,
Wt, Wwox, Xbp1, Xrcc2, Xrcc4, Yap1, Ybx1, Ybx3, Ywhae, Yy1, Zbtb18, Zbtb20, Zdhhc15, Zeb1, Zeb2, Zfp148, Zfp24, Zfp36l1, Zfp423, Zfp568, Zic1, Zic2, Zic3, Zic4, Zic5
